Chromosome 16
Sus scrofa, miEAA, miRBase Chromosomes precursor

microRNAs (6):
- ssc-mir-103-1
- ssc-mir-582
- ssc-mir-9800
- ssc-mir-9799
- ssc-mir-218b
- ssc-mir-146a
